# MP:0003560 osteoarthritis

Organism: Mus musculus
Source: Enrichr library MGI Mammalian Phenotype 2017
Set type: genes associated with a phenotype

Genes (18):
Hyal1, Comp, Col11a1, Fmod, Smad3, Enpp1, Hspg2, Mir140, Col1a1, Atp7a, Nid2, Mmp3, Errfi1, Epyc, Col9a1, Matn3, Plcg2, Bgn
